Organism: Homo sapiens
Source: miEAA, miRWalk GO mature

microRNAs (27):
- hsa-miR-365a-3p
- hsa-miR-590-3p
- hsa-miR-21-5p
- hsa-miR-19b-3p
- hsa-miR-615-3p
- hsa-let-7a-5p
- hsa-miR-125b-5p
- hsa-let-7e-5p
- hsa-miR-93-5p
- hsa-miR-20a-5p
- hsa-miR-192-5p
- hsa-miR-98-5p
- hsa-miR-155-5p
- hsa-miR-124-3p
- hsa-miR-215-5p
- hsa-let-7b-5p
- hsa-miR-1-3p
- hsa-miR-17-5p
- hsa-miR-23a-3p
- hsa-miR-20b-5p
- hsa-miR-181d-5p
- hsa-miR-337-3p
- hsa-miR-101-3p
- hsa-miR-335-5p
- hsa-miR-26a-5p
- hsa-miR-26a-2-3p
- hsa-miR-92a-3p

microRNA set: GO0070102 interleukin 6 mediated signaling pathway
